# Brain_Dilley05_144genes

Organism: Homo sapiens
Source: GeneSigDB
Tissue: Brain
Study organism: Human
Platform: affy_HG-U95Av2
Source paper: PMID 15691381, Table51

Table 5. Genes significantly decreased in tumors.

Genes (139):
REG1A, GRIN2D, IER3, DENND5A, MUC1, ASCL2, PURA, CLCN1, CBX4, BFSP2, VCAM1, PHIP, PLA2G15, BTN2A1, REG1B, HLA-DOA, DLK1, HRK, SOS2, SART3, CD47, GCG, CPB1, OPLAH, PLAGL1,
RBP4, GALNT3, GSTP1, TCEA2, TGM5, HOXA4, H1-6, HSF4, GABRA5, PHLDA2, PRODH, FUT6, CBL, PLRG1, PDCD11, SPAG5, TNFRSF17, GAB2, KIF22, TMEM123, TERT, P2RY11, IHH, CELA3A, COX6A2,
CEACAM3, PLAUR, TTTY2, UTRN, SARDH, AL603926.1, SERPINB1, CD44, PRSS3, ZPBP, ABL1, RPS6KA4, FXYD2, ABCA3, BMP1, ISG15, IAPP, FLT1, CBR3, YLPM1, MIR9-1HG, CTRB1, HSD17B1, IGFBP5, AMPH,
CNNM2, GYPB, CCDC117, MMP7, CCNO, NTN3, SERPINA1, DOC2A, MT1H, CPT1B, SST, TFF2, MAGEA9, RNASE2, GSTM1, ERCC4, TAP1, FGF13, TM4SF1, CDC25A, AC005522.1, TFF1, P3H3, HDAC5, SIX6,
ABCC3, NFIX, BRAF, SPTBN2, MVP, ZNF410, FMO2, IKZF1, ORC1, SLC7A2, HSPA2, PDE1A, KIF1C, AIF1, S100A7, NPY, XRCC4, RASA2, TNF, GATB, CMA1, PSEN1, NR1I3, RAD54L, PRSS1,
PVT1, MYL5, SLC9A7, MT1F, NPRL2, GABRP, LILRB2, HTR3A, MOK, PTK2B, ARFGEF2, B3GALT5, CPA1, RAB3A
